Gene list: regulation of kinase activity (GO:0043549)
Species: Caenorhabditis elegans
Database: WormEnrichr library GO Biological Process AutoRIF
Set type: genes linked to the term through PubMed papers that mention both

Genes (61):
- nhr-62 (NR LBD domain-containing protein;Nuclear hormone receptor family member nhr-62)
- lars-1 (Leucine--tRNA ligase)
- unc-77 (Sodium leak channel NALCN)
- gsp-2 (Serine/threonine-protein phosphatase PP1-beta)
- flp-19 (WANQVRF-amide)
- pmk-1 (Mitogen-activated protein kinase pmk-1)
- tax-2 (Cyclic nucleotide-binding domain-containing protein)
- gcy-9 (Receptor-type guanylate cyclase gcy-9)
- ckk-1 (Calcium/calmodulin-dependent protein kinase kinase)
- skn-1 (BZIP domain-containing protein;Protein skinhead-1)
- gld-3 (Defective in germ line development protein 3)
- mml-1 (BHLH domain-containing protein;Protein WBSCR14 homolog)
- kin-2 (cAMP-dependent protein kinase regulatory subunit)
- lin-45 (Raf homolog serine/threonine-protein kinase)
- sma-2 (Dwarfin sma-2;MH2 domain-containing protein)
- tax-4 (Cyclic nucleotide-gated channel)
- mafr-1 (Repressor of RNA polymerase III transcription MAF1)
- gld-2 (Poly(A) RNA polymerase gld-2;polynucleotide adenylyltransferase)
- daf-15 (Raptor N-terminal CASPase-like domain-containing protein)
- let-23 (Receptor tyrosine-protein kinase let-23;receptor protein-tyrosine kinase)
- nca-2 (Ion transport domain-containing protein)
- dop-3 (Dopamine receptor 3)
- cmk-1 (Calcium/calmodulin-dependent protein kinase type 1)
- mrp-1 (ABC-type glutathione-S-conjugate transporter)
- cdc-42 (Cell division control protein 42 homolog)
- pkc-3 (Protein kinase C-like 3)
- sds-22 (Protein phosphatase 1 regulatory subunit SDS22 homolog)
- drh-3 (Helicase ATP-binding domain-containing protein)
- crh-1 (CREB homolog crh-1)
- mrck-1 (Serine/threonine-protein kinase mrck-1;non-specific serine/threonine protein kinase)
- daf-2 (Insulin-like receptor subunit beta;Protein kinase domain-containing protein;receptor protein-tyrosine kinase)
- eat-4 (Major facilitator superfamily (MFS) profile domain-containing protein;putative vesicular glutamate transporter eat-4)
- sek-1 (Dual specificity mitogen-activated protein kinase kinase sek-1)
- egl-5 (Homeobox protein egl-5)
- ego-1 (RNA-directed RNA polymerase)
- hlh-30 (Helix-loop-helix protein 30)
- daf-16 (Forkhead box protein O)
- kin-10 (Casein kinase II subunit beta)
- hpo-11 (Protein kinase domain-containing protein)
- swsn-4 (SWI/SNF chromatin remodeling complex core catalytic subunit swsn-4)
- mxl-2 (Max-like protein homolog 2)
- nsy-1 (Mitogen-activated protein kinase kinase kinase nsy-1;mitogen-activated protein kinase kinase kinase)
- mdl-1 (Mad-like protein 1)
- atf-7 (Transcription factor atf-7)
- let-60 (Ras protein let-60)
- akt-1 (Serine/threonine-protein kinase akt-1)
- glr-1 (Glutamate receptor 1)
- rheb-1 (GTP-binding protein Rheb homolog 1)
- gsp-1 (Serine/threonine-protein phosphatase PP1-alpha)
- rnp-8 (RRM domain-containing protein)
- maf-1 (Neural retina-specific leucine zipper protein)
- age-1 (Phosphatidylinositol 3-kinase age-1)
- zyg-1 (putative serine/threonine-protein kinase zyg-1)
- ndk-1 (Nucleoside diphosphate kinase)
- pde-1 (Phosphodiesterase;putative 3',5'-cyclic phosphodiesterase pde-1)
- lin-3 (EGF-like domain-containing protein;Protein lin-3)
- grk-2 (G protein-coupled receptor kinase 2)
- ekl-1 (Tudor domain-containing protein)
- pha-4 (Defective pharyngeal development protein 4)
- szy-2 (Protein phosphatase inhibitor 2)
- efk-1 (Eukaryotic elongation factor 2 kinase)
